Organism: Homo sapiens
Source: Gene Ontology annotations
Aspect: biological process
Evidence codes: IBA biological aspect of ancestor; IMP mutant phenotype; ISS sequence or structural similarity

Genes annotated directly (5):
- C12orf57 (chromosome 12 open reading frame 57): involved in, IMP PMID:23453665; IMP PMID:23633300; IMP PMID:24798461
- SOX11 (SRY-box transcription factor 11): involved in, IBA
- SOX12 (SRY-box transcription factor 12): involved in, IBA
- SOX4 (SRY-box transcription factor 4): involved in, IBA
- TENM3 (teneurin transmembrane protein 3): involved in, IMP PMID:22766609

Genes annotated directly: involved in, ISS (5):
IFT122 NF1 SHROOM2 SKI VEGFA

Further genes annotated to more specific terms (63):
EPHA2 ATP8A2 WNT2B FOXN4 SOX9 STRA6 PHACTR4 FZD5 SDK2 LCTL BBS4 TH TSPAN12 PTPRM PROM1 TSKU PROX1 CRB1 MEGF11 TFAP2A LHX1 RS1 THY1 TBX2 RDH13
SIX3 WNT9A TDRD7 PAX6 WNT16 SOX8 MFSD2A PROX2 DLL1 FOXE3 CRB2 WNT2 SAMD11 LRP5 ATF4 TWIST1 TFAP2B ABI2 CALB1 HIPK2 HIPK1 TOPORS PITX3 KDM2B RORB
EFNA5 SAMD7 FOXF2 SDK1 DSCAM PTF1A NRL ZHX2 RBP4 WNT5A RP1 PAX2 PITX2

GO term: camera-type eye morphogenesis
The process in which the anatomical structures of the eye are generated and organized. The camera-type eye is an organ of sight that receives light through an aperture and focuses it through a lens, projecting it on a photoreceptor field.
Identifier: GO:0048593
Synonyms: camera-style eye morphogenesis
Parent terms: is a eye morphogenesis; part of camera-type eye development
Child terms with annotated genes: lens morphogenesis in camera-type eye (14); embryonic camera-type eye morphogenesis (17); retina morphogenesis in camera-type eye (37); iris morphogenesis (8); ciliary body morphogenesis (2)
